Organism: Candida parapsilosis CDC317
Source: Gene Ontology annotations
Aspect: molecular function
Evidence codes: IEA electronic annotation

Genes annotated directly (1):
- COQ3 (hexaprenyldihydroxybenzoate methyltransferase): enables, IEA

GO term: 2-methoxy-6-polyprenyl-1,4-benzoquinol methyltransferase activity
Catalysis of the reaction: a 2-methoxy-6-all-trans-polyprenyl-1,4-benzoquinol + S-adenosyl-L-methionine = a 6-methoxy-3-methyl-2-all-trans-polyprenyl-1,4-benzoquinol + S-adenosyl-L-homocysteine + H+.
Identifier: GO:0008425
Synonyms: 2-polyprenyl-6-methoxy-1,4-benzoquinone methylase activity; 2-polyprenyl-6-methoxy-1,4-benzoquinone methyltransferase activity; coenzyme Q biosynthesis methyltransferase activity; coenzyme Q biosynthetic process methyltransferase activity
Parent terms: is a C-methyltransferase activity
